Organism: Homo sapiens
Source: LncTarD

Negatively regulated targets (1):
- CDX2 (caudal type homeobox 2): Malignant glioma, transcriptional regulation, cell proliferation(+);cell migration(+);cell invasion(+); PMID 31813799

Regulator (lncRNA or gene): ZFAT-AS1 (ZFAT antisense RNA 1)
